# ketol-acid reductoisomerase activity

Organism: Schizosaccharomyces pombe
Source: Gene Ontology annotations
Aspect: molecular function
Evidence codes: IBA biological aspect of ancestor; IEA electronic annotation

Catalysis of the reaction: (R)-2,3-dihydroxy-3-methylbutanoate + NADP+ = (S)-2-hydroxy-2-methyl-3-oxobutanoate + NADPH + H+.

Genes annotated directly (1):
- ilv5 (acetohydroxyacid reductoisomerase): enables, IEA; IBA

Identifier: GO:0004455
Parent terms: is a oxidoreductase activity, acting on the CH-OH group of donors, NAD or NADP as acceptor
